GO term: circadian regulation of calcium ion oscillation
Species: Arabidopsis thaliana
Database: Gene Ontology annotations
Description: Any process that modulates the concentration of cytosolic free calcium ion [Ca2+]cyt with a regularity of approximately 24 hours.
Identifier: GO:0010617
Synonyms: circadian regulation of cytosolic calcium ion homeostasis
Parent terms: is a circadian rhythm; is a regulation of cytosolic calcium ion concentration
Aspect: biological process
Evidence codes: IEA electronic annotation; IMP mutant phenotype

Genes annotated directly (3):
- PHYB (phytochrome B): acts upstream of or within, IMP PMID:17982000
- CRY1 (cryptochrome 1): acts upstream of or within, IMP PMID:17982000 | involved in, IEA
- CRY2 (cryptochrome 2): acts upstream of or within, IMP PMID:17982000 | involved in, IEA
